microRNA set: asymmetric synapse (GO:0032279)
Species: Rattus norvegicus
Database: miEAA, GO Annotations indirect mature

microRNAs (6):
rno-miR-150-5p, rno-miR-17-5p, rno-miR-181a-5p, rno-miR-290, rno-miR-342-3p, rno-miR-34a-5p
